# Mitral Valve Insufficiency

Organism: Homo sapiens
Source: DisGeNET, all sources
Class: Pathologic Function

Score 0.3 or more (1):
LMCD1

Score 0.1 to 0.3 (91):
- AGA (aspartylglucosaminidase)
- APOB (apolipoprotein B)
- FAS (Fas cell surface death receptor)
- BGN (biglycan)
- C4A (complement C4A (Chido/Rodgers blood group))
- CBL (Cbl proto-oncogene)
- CCND2 (cyclin D2)
- CLIC2 (CLIC family member 2)
- CCR1 (C-C motif chemokine receptor 1)
- COL1A2 (collagen type I alpha 2 chain)
- COX7B (cytochrome c oxidase subunit 7B)
- CRYAB (crystallin alpha B)
- DNMT3A (DNA methyltransferase 3 alpha)
- DTNA (dystrobrevin alpha)
- ELN (elastin)
- FBN1 (fibrillin 1)
- FBN2 (fibrillin 2)
- FHL1 (four and a half LIM domains 1)
- FLNA (filamin A)
- GATA4 (GATA binding protein 4)
- GATA6 (GATA binding protein 6)
- GLA (galactosidase alpha)
- GTF2I (general transcription factor IIi)
- HADHA (hydroxyacyl-CoA dehydrogenase trifunctional multienzyme complex subunit alpha)
- HADHB (hydroxyacyl-CoA dehydrogenase trifunctional multienzyme complex subunit beta)
- HCCS (holocytochrome c synthase)
- HLA-B (major histocompatibility complex, class I, B)
- IDUA (alpha-L-iduronidase)
- IL10 (interleukin 10)
- IL12A (interleukin 12A)
- LDLR (low density lipoprotein receptor)
- LIMK1 (LIM domain kinase 1)
- LMNA (lamin A/C)
- LTBP2 (latent transforming growth factor beta binding protein 2)
- SMAD3 (SMAD family member 3)
- MEFV (MEFV innate immunity regulator, pyrin)
- MYH7 (myosin heavy chain 7)
- MYH11 (myosin heavy chain 11)
- NDUFB8 (NADH:ubiquinone oxidoreductase subunit B8)
- NDUFS2 (NADH:ubiquinone oxidoreductase core subunit S2)
- PEX1 (peroxisomal biogenesis factor 1)
- PIK3R2 (phosphoinositide-3-kinase regulatory subunit 2)
- POLG (DNA polymerase gamma, catalytic subunit)
- PPP1CB (protein phosphatase 1 catalytic subunit beta)
- ALDH18A1 (aldehyde dehydrogenase 18 family member A1)
- RAF1 (Raf-1 proto-oncogene, serine/threonine kinase)
- RFC2 (replication factor C subunit 2)
- RPL5 (ribosomal protein L5)
- RPS6KA3 (ribosomal protein S6 kinase A3)
- SKI (SKI proto-oncogene)
- SOX5 (SRY-box transcription factor 5)
- STAT4 (signal transducer and activator of transcription 4)
- SURF1 (SURF1 cytochrome c oxidase assembly factor)
- MAP3K7 (mitogen-activated protein kinase kinase kinase 7)
- TBX5 (T-box transcription factor 5)
- NR2F2 (nuclear receptor subfamily 2 group F member 2)
- TGFB3 (transforming growth factor beta 3)
- TLR4 (toll like receptor 4)
- CLIP2 (CAP-Gly domain containing linker protein 2)
- KLRC4 (killer cell lectin like receptor C4)
- DCHS1 (dachsous cadherin-related 1)
- BAZ1B (bromodomain adjacent to zinc finger domain 1B)
- AIP (AHR interacting HSP90 co-chaperone)
- CHST3 (carbohydrate sulfotransferase 3)
- GTF2IRD1 (GTF2I repeat domain containing 1)
- SCO2 (synthesis of cytochrome C oxidase 2)
- AKT3 (AKT serine/threonine kinase 3)
- FBLN5 (fibulin 5)
- PDSS1 (decaprenyl diphosphate synthase subunit 1)
- NDUFAF3 (NADH:ubiquinone oxidoreductase complex assembly factor 3)
- LDLRAP1 (low density lipoprotein receptor adaptor protein 1)
- TBL2 (transducin beta like 2)
- ANKRD11 (ankyrin repeat domain 11)
- DSE (dermatan sulfate epimerase)
- MLXIPL (MLX interacting protein like)
- ERAP1 (endoplasmic reticulum aminopeptidase 1)
- NDUFB11 (NADH:ubiquinone oxidoreductase subunit B11)
- NDE1 (nudE neurodevelopment protein 1)
- ALPK3 (alpha kinase 3)
- ABCG5 (ATP binding cassette subfamily G member 5)
- ABCG8 (ATP binding cassette subfamily G member 8)
- CRELD1 (CRELD disulfide isomerase 1)
- ADAMTS10 (ADAM metallopeptidase with thrombospondin type 1 motif 10)
- GPR101 (G protein-coupled receptor 101)
- G6PC3 (glucose-6-phosphatase catalytic subunit 3)
- B3GALT6 (beta-1,3-galactosyltransferase 6)
- IL23R (interleukin 23 receptor)
- PCSK9 (proprotein convertase subtilisin/kexin type 9)
- UBAC2 (UBA domain containing 2)
- HEPHL1 (hephaestin like 1)
- IL12A-AS1 (IL12A antisense RNA 1)

Score below 0.1, mostly text-mined (2):
NPPB, NPPA

UMLS: C0026266
